# RNA (guanine-N7)-methylation

Organism: Homo sapiens
Source: Gene Ontology annotations
Aspect: biological process
Evidence codes: IBA biological aspect of ancestor; IDA direct assay; IEA electronic annotation

The addition of a methyl group to the N7 atom in the base portion of a guanine nucleotide residue in an RNA molecule.

Genes annotated directly (2):
- METTL1 (methyltransferase 1, tRNA methylguanosine): involved in, IDA PMID:37379838; IBA
- WDR4 (WDR4 tRNA N7-guanosine methyltransferase non-catalytic subunit): involved in, IEA

Further genes annotated to more specific terms (5):
- RAMACL (RNA guanine-7 methyltransferase activating subunit like)
- RAMAC (RNA guanine-7 methyltransferase activating subunit)
- RNMT (RNA guanine-7 methyltransferase)
- TRMT112 (tRNA methyltransferase activator subunit 11-2)
- BUD23 (BUD23 rRNA methyltransferase and ribosome maturation factor)

Identifier: GO:0036265
Parent terms: is a RNA methylation
Child terms with annotated genes: rRNA (guanine-N7)-methylation (2); tRNA (guanine-N7)-methylation (2); RNA 5'-cap (guanine-N7)-methylation (3)
